Disease: autosomal recessive limb-girdle muscular dystrophy
Species: Rattus norvegicus
Database: Rat Genome Database disease ontology annotations
Description: A limb-girdle muscular dystrophy has material basis in autosomal recessive inheritance.
Identifier: DOID:0110274
Synonyms: recessive limb-girdle muscular dystrophy
Parent terms: is a autosomal recessive disease; is a limb-girdle muscular dystrophy
Child terms with annotated genes: autosomal recessive limb-girdle muscular dystrophy type 28 (1); autosomal recessive limb-girdle muscular dystrophy type 26 (1); autosomal recessive limb-girdle muscular dystrophy type 23 (3); autosomal recessive limb-girdle muscular dystrophy type 27 (1); autosomal recessive limb-girdle muscular dystrophy type 29 (1); muscular dystrophy-dystroglycanopathy (limb-girdle) 15 type C (1); myofibrillar myopathy 1 (5); autosomal recessive limb-girdle muscular dystrophy type 2Z (1); autosomal recessive limb-girdle muscular dystrophy type 2A (6); autosomal recessive limb-girdle muscular dystrophy type 2B (6); autosomal recessive limb-girdle muscular dystrophy type 2C (1); autosomal recessive limb-girdle muscular dystrophy type 2D (3); autosomal recessive limb-girdle muscular dystrophy type 2E (1); autosomal recessive limb-girdle muscular dystrophy type 2F (1); autosomal recessive limb-girdle muscular dystrophy type 2G (1); autosomal recessive limb-girdle muscular dystrophy type 2H (3); autosomal recessive limb-girdle muscular dystrophy type 2J (7); autosomal recessive limb-girdle muscular dystrophy type 2L (3); autosomal recessive limb-girdle muscular dystrophy type 2Q (1); autosomal recessive limb-girdle muscular dystrophy type 2S (1); autosomal recessive limb-girdle muscular dystrophy type 2W (1); autosomal recessive limb-girdle muscular dystrophy type 2Y (1); autosomal recessive limb-girdle muscular dystrophy type 2X (1); autosomal recessive limb-girdle muscular dystrophy type 2O (2); autosomal recessive limb-girdle muscular dystrophy type 2P (1); autosomal recessive limb-girdle muscular dystrophy type 2T (1); autosomal recessive limb-girdle muscular dystrophy type 2U (1); autosomal recessive limb-girdle muscular dystrophy type 2M (1); autosomal recessive limb-girdle muscular dystrophy type 2K (1); autosomal recessive limb-girdle muscular dystrophy type 2N (1); autosomal recessive limb-girdle muscular dystrophy type 2I (1); muscular dystrophy-dystroglycanopathy type B14 (1); muscular dystrophy-dystroglycanopathy type C12 (1); muscular dystrophy-dystroglycanopathy type C8 (1)
Evidence codes: ISO sequence orthology

Genes annotated directly (15):
- Ano5 (anoctamin 5): ISO from ClinVar PMID:21186264
- Capn3 (calpain 3): ISO from ClinVar PMID:10330340
- Dysf (dysferlin): ISO from ClinVar PMID:10766988
- Fkrp (fukutin related protein): ISO from ClinVar PMID:10838249; ISO from ClinVar PMID:11741828; ISO from ClinVar PMID:16368217
- Lmna (lamin A/C): ISO from ClinVar PMID:12920062
- Plec (plectin): ISO from ClinVar PMID:17576681
- Pomt1 (protein-O-mannosyltransferase 1): ISO from ClinVar PMID:12369018
- Pomt2 (protein-O-mannosyltransferase 2): ISO from ClinVar PMID:15894594; ISO PMID:17923109
- Sgca (sarcoglycan, alpha): ISO from ClinVar PMID:10385046; ISO from ClinVar PMID:10942431; ISO from ClinVar PMID:12075495
- Sgcb (sarcoglycan, beta): ISO from ClinVar PMID:25862795
- Sgcd (sarcoglycan, delta): ISO from ClinVar PMID:10735275; ISO from ClinVar PMID:10974018
- Sgcg (sarcoglycan, gamma): ISO from ClinVar PMID:10942431
- Trappc11 (trafficking protein particle complex subunit 11): ISO from ClinVar PMID:17576681
- Tspan1 (tetraspanin 1): ISO from ClinVar PMID:11709191; ISO from ClinVar PMID:15236414
- Ttn (titin): ISO from ClinVar PMID:17576681; ISO from ClinVar PMID:22335739

Further genes annotated to more specific terms (41):
Astn2, Axin2, Chchd10, Clasp1, Crppa, Dag1, Des, Dpm3, Dsc2, Dsp, Fbn2, Fktn, Flna, Foxred1, Gmppb, Hmgcr, Jag2, L1cam, Lama2, Ldb3, Lims2, Msh6, Ndufa9, Notch1, Palld,
Poglut1, Pomgnt1, Pomgnt2, Pomk, Popdc1, Popdc3, Sftpc, Slc35d1, Slc9a6, Snupn, Srpk3, Tcap, Tnni3, Tor1aip1, Trim32, Vdr
